Enteritis
Homo sapiens, Enrichr library MAGMA Drugs and Diseases

Set type: genes mapped to variants associated with a trait
Resource: https://github.com/nybell/drugsets/tree/main/DATA/GENESETS

Genes (83):
- ABCB1 (ATP binding cassette subfamily B member 1)
- ACTC1 (actin alpha cardiac muscle 1)
- AGTR1 (angiotensin II receptor type 1)
- ANXA1 (annexin A1)
- APOB (apolipoprotein B)
- AR (androgen receptor)
- BIRC5 (baculoviral IAP repeat containing 5)
- BMP7 (bone morphogenetic protein 7)
- CARTPT (CART prepropeptide)
- CCL17 (C-C motif chemokine ligand 17)
- CD86 (CD86 molecule)
- CDH17 (cadherin 17)
- CDK2 (cyclin dependent kinase 2)
- CDK4 (cyclin dependent kinase 4)
- CDK6 (cyclin dependent kinase 6)
- CHAT (choline O-acetyltransferase)
- CHKA (choline kinase alpha)
- CRISPLD2 (cysteine rich secretory protein LCCL domain containing 2)
- CTLA4 (cytotoxic T-lymphocyte associated protein 4)
- CTNNB1 (catenin beta 1)
- CYP1A2 (cytochrome P450 family 1 subfamily A member 2)
- CYP2C19 (cytochrome P450 family 2 subfamily C member 19)
- CYP2C9 (cytochrome P450 family 2 subfamily C member 9)
- CYP2D6 (cytochrome P450 family 2 subfamily D member 6 (gene/pseudogene))
- CYP3A4 (cytochrome P450 family 3 subfamily A member 4)
- DOK5 (docking protein 5)
- DPEP1 (dipeptidase 1)
- F9 (coagulation factor IX)
- FABP1 (fatty acid binding protein 1)
- FOLR1 (folate receptor alpha)
- GATA3 (GATA binding protein 3)
- GGT1 (gamma-glutamyltransferase 1)
- GLS (glutaminase)
- GSTP1 (glutathione S-transferase pi 1)
- HSPA8 (heat shock protein family A (Hsp70) member 8)
- HTR7 (5-hydroxytryptamine receptor 7)
- HYAL2 (hyaluronidase 2)
- IGFBP1 (insulin like growth factor binding protein 1)
- IRS2 (insulin receptor substrate 2)
- JUNB (JunB proto-oncogene, AP-1 transcription factor subunit)
- KRT19 (keratin 19)
- LIF (LIF interleukin 6 family cytokine)
- MT1F (metallothionein 1F)
- NFE2L2 (NFE2 like bZIP transcription factor 2)
- NOS2 (nitric oxide synthase 2)
- NOTCH1 (notch receptor 1)
- NPPC (natriuretic peptide C)
- NR0B1 (nuclear receptor subfamily 0 group B member 1)
- NR1I2 (nuclear receptor subfamily 1 group I member 2)
- NR3C1 (nuclear receptor subfamily 3 group C member 1)
- NR3C2 (nuclear receptor subfamily 3 group C member 2)
- NR5A1 (nuclear receptor subfamily 5 group A member 1)
- NRG1 (neuregulin 1)
- NTRK1 (neurotrophic receptor tyrosine kinase 1)
- PTH1R (parathyroid hormone 1 receptor)
- PYGL (glycogen phosphorylase L)
- PZP (PZP alpha-2-macroglobulin like)
- RARA (retinoic acid receptor alpha)
- RB1 (RB transcriptional corepressor 1)
- RELA (RELA proto-oncogene, NF-kB subunit)
- RET (ret proto-oncogene)
- RPS19 (ribosomal protein S19)
- S100A10 (S100 calcium binding protein A10)
- SAG (S-antigen visual arrestin)
- SDS (serine dehydratase)
- SERPINE1 (serpin family E member 1)
- SFTPA1 (surfactant protein A1)
- SI (sucrase-isomaltase)
- SLC2A4 (solute carrier family 2 member 4)
- SMAD3 (SMAD family member 3)
- SOAT1 (sterol O-acyltransferase 1)
- TDO2 (tryptophan 2,3-dioxygenase)
- TEAD1 (TEA domain transcription factor 1)
- TG (thyroglobulin)
- TGFBR3 (transforming growth factor beta receptor 3)
- THRSP (thyroid hormone responsive)
- TJP1 (tight junction protein 1)
- TSC22D3 (TSC22 domain family member 3)
- TYMS (thymidylate synthetase)
- UBR1 (ubiquitin protein ligase E3 component n-recognin 1)
- UGT1A1 (UDP glucuronosyltransferase family 1 member A1)
- VCAM1 (vascular cell adhesion molecule 1)
- VDR (vitamin D receptor)
